GO term: glycerate kinase activity
Species: Bos taurus
Database: Gene Ontology annotations
Description: Catalysis of the reaction: D-glycerate + ATP = 3-phospho-D-glycerate + ADP + 2 H+.
Identifier: GO:0008887
Parent terms: is a kinase activity; is a phosphotransferase activity, alcohol group as acceptor
Aspect: molecular function
Evidence codes: IBA biological aspect of ancestor; IEA electronic annotation; ISS sequence or structural similarity

Genes annotated directly (1):
- GLYCTK (glycerate kinase): enables, IEA; ISS; IBA
